Organism: Homo sapiens
Source: Alliance of Genome Resources disease annotations
Evidence codes: IAGP association of genotype and phenotype; IEA electronic annotation

Associated genes (1):
- MATR3 (matrin 3): implicated, IAGP | implicated via orthology, IEA based on Matr3 (Mmu)

Disease: amyotrophic lateral sclerosis type 21
An amyotrophic lateral sclerosis that has material basis in mutation in the MATR3 gene on chromosome 5.
Identifier: DOID:0060212
Synonyms: ALS21; AMYOTROPHIC LATERAL SCLEROSIS 21; amyotropic lateral sclerosis 21; distal myopathy 2; distal myopathy with vocal cord and pharyngeal signs; Distal Myopathy with Vocal Cord Weakness
Parent terms: is a distal myopathy; is a amyotrophic lateral sclerosis; is a laryngeal disease; is a Pharyngeal Diseases
